Transcription factor: NFATC2 (nuclear factor of activated T cells 2)
Species: Homo sapiens
Database: ChEA3 tissue library, breast
Content: genes co-expressed with the factor in samples of this tissue

Co-expressed genes (300):
OR5BQ1P, TP53TG3E, OR3B1P, RP11-93K22.7, EIF4EBP2P3, RP11-529A4.5, KRTAP20-3, RP11-232A1.2, RP11-313I2.8, RP11-187E13.3, RP11-568G20.2, RPL29P29, OR6C73P, TUBB7P, OR51G2, HSPE1P1, AF146191.8, IRGC, ZNF619P1, ENSAP1, RP11-419N10.6, RPS28P1, IGLVI-63, DNM1P17, DPPA5P1,
OR2AS2P, RP11-497J7.4, AC008265.2, NWD2, RP11-788M5.3, OR8B8, RP11-59D5__B.3, RP11-339D20.1, OR2D3, WI2-88277B6.1, SPANXN1, RP11-320J16.1, OC90, SSMEM1, OR8G2P, ATP1B1P1, RP11-1396O13.22, RP11-560G2.2, SIGLEC28P, RP11-266L9.4, BOLA3P2, RP11-676F20.2, RP11-160C18.5, RP5-1163L11.2, OR51A7,
RP13-150K15.1, PLA2G2F, SNX9, AKR1B1P2, POTEB2, TBC1D3F, DNAAF3, RPL30P10, OR2AS1P, EI24P4, RP11-414C16.1, YTHDC1, TP53TG3C, EPHA10, KB-226F1.5, OR5B10P, CDX2, RP11-592N21.1, RP11-453D16.2, TUBB8B, OR5J2, RPL17P12, EIF4BP5, RP5-1049N15.2, AC009518.3,
RP11-766H1.1, MRM3P1, GUCA1C, TP53TG3, MGAT2P1, BORCS7-ASMT, HNRNPA1P23, GRIN2B, GTF2F2P1, RP11-429P7.1, KCTD9P4, TRGVA, CTD-2033A16.2, RP11-25I15.1, RP11-747H12.7, RP11-167P22.4, TRMT112P4, REXO1L6P, RP11-160H12.3, CCNQP1, NMB, RP11-147B8.4, RP11-101K23.1, RP11-177N22.2, CTAGE10P,
HOXD10, AHCYP7, ELL2P4, RP11-382A18.3, REXO1L10P, HSP90B3P, AC016831.6, PATE1, OR13D1, RP11-113C12.8, CTAGE14P, RP11-494K3.2, MTATP6P7, RPS6P2, PSMC1P2, TPRX1P1, RP11-384C12.1, AC136352.1, SMAP2, CYP2C44, KRTAP20-1, NR1H5P, RP11-1281K21.2, HNRNPCL4, RP11-143H17.1,
OR51J1, TRBV24-1, SMAD9, RP6-191P20.3, AWAT1, SAGE1, RASSF4, MED15P1, RPS27P25, RP11-296O14.1, C18orf63, KB-1562D12.2, CPLX4, SPANXN5, TOMM20P2, KIR2DS2, XKRX, RP11-407P15.1, VN1R3, CYP3A7, OR2K2, CNN2P10, PRR30, RP11-432M8.10, CTD-2643K12.1,
SNX18P10, RP11-468N14.4, PHB1P16, RP11-606M12.1, RP11-268P4.2, RP11-578F21.3, RP11-51L5.3, RPL12P5, CPEB3, POTEB, RNF185, RP11-50O21.1, RBM22P3, CYCSP53, OLFM5P, GPR78, GLP1R, MTNR1B, CICP17, RP11-93K22.1, AP002414.1, ALG1L7P, COX6B1P1, POTEB3, C19orf47,
MRPL57P6, TRBV11-1, RP11-93H12.3, HMGB3P13, OR10T2, RP4-724P12.2, MYMK, MYL12BP1, VIPR2, TP53TG3F, TRIP10, RARRES2P9, LYG2, APOOP5, NXPE4, STOX2, RP11-380D15.2, UQCRFS1P2, AC005779.2, NCAPGP2, UBIAD1, PMM2P1, ITGA2B, RP11-436P7.2, SEPTIN7P8,
PHB1P12, TPM3P4, RP11-325K19.2, MAP2K1P1, CTB-49A3.1, AP000351.4, RPL10P14, CTB-75G16.1, BZW1P1, AHCYP5, RP11-420H19.3, RPS24P14, INMT, TUBB8, BSX, RP11-386I14.3, GABRQ, LA16C-60G3.8, TFF2, UBQLNL, SPATA31E3P, SNX18P7, LDHBP2, RP11-307F22.2, AK9,
AC079780.3, CHCHD3P1, ADAM30, TENT5D, RPS3AP15, CYP2A7P1, MCHR2, NFKBIB, DUXB, ZNF350, PCNPP3, CTD-2651B20.4, AP002884.2, CTAGE1, REXO1L2P, RP11-744D14.1, ARL2BPP3, ACTR3BP3, PRSS38, HNRNPRP1, OR5M7P, RP11-216M21.4, TRAPPC13P1, GOLGA8IP, VN2R17P,
ARAP2, YIPF3, RP11-734J24.1, AGT, CTAGE3P, TTC21A, RP11-29H23.5, MTND4LP3, ZNF962P, C22orf39, TEX264, IGLCOR22-1, RP11-277P12.6, RP11-546B8.6, RP11-228M15.1, DPH3P2, THAP12P8, TENT4B, RNF215, RP11-229M1.2, ASB12, RP11-546B8.1, ERGIC2, PCDHGC5, RP5-859M6.1,
AC009502.1, CICP22, MTCYBP4, OR1AB1P, KB-1269D1.8, CTC-527H23.1, GABRA6, AC104306.1, RHBDL2, RP11-27G13.4, PTGER1, ANKRD34C, KRTAP19-3, MTND1P16, ASIC4, COX16, AC121251.1, RP11-118F2.2, Z95704.3, RP11-84H6.1, ATP7B, GPAA1P2, OR4K15, NOS2, C5orf58
